Organism: Homo sapiens
Source: Orphanet rare diseases and associated genes

Associated genes (1):
- VCP (valosin containing protein): disease-causing germline mutation(s), PMID:25125609

Disease: Autosomal dominant Charcot-Marie-Tooth disease type 2Y
A rare, axonal hereditary motor and sensory neuropathy characterized by progressive distal muscle weakness and atrophy of variable onset and severity. Patients present with postural instability, gait and running difficulties, decreased deep tendon reflexes, foot deformities, fine motor impairment, and distal sensory impairment. Dysarthria, dysphagia, and mild cognitive and behavioral abnormalities have also been reported.
Identifier: ORPHA:435387
Parent terms: is a Autosomal dominant Charcot-Marie-Tooth disease type 2
